Transcription factor: ZNF347 (zinc finger protein 347)
Species: Homo sapiens
Database: ChEA3 tissue library, endocrine glands
Content: genes co-expressed with the factor in samples of this tissue

Co-expressed genes (300):
SLC27A5, C14orf39, GSTO2, YWHAQP5, GTF2IP13, C3orf70, CICP27, FBXO43, PTAFR, SLITRK2, PCDHB16, GFOD2, RP11-624J6.2, CLLU1, SMYD4, ZFP30, CELF5, CRX, LRRC37A, SANBR, CEP76, RBMY2FP, SLC36A2, C15orf40, DNAI7,
ATP5F1EP2, BCL11A, C1orf105, CHST5, KRT1, AC111200.2, CIAO3, FLT3LG, KLHL35, GRM1, TTC39C, SLC35E2A, GPM6B, IZUMO2, ATAD3C, ZNF268, RPSAP44, HEMGN, DDX25, ERMN, THRB, GFAP, CASTOR3P, GEMIN6, CELF4,
SDHAF4, TMC1, GPR85, IARS2P1, CALM2P2, RP11-570G20.1, LIPC, GCM1, PPM1K, SPATA21, MITD1, GSTT4, BPNT1, GMPR, WDR17, BCDIN3D, CCDC40, ZNF506, ZNF665, AC016712.1, IGSF6, RD3, EMX2, STX2, BCAS4,
CACNA1A, ZC2HC1C, CTB-50E14.5, ZNF429, RADX, PRKN, CCL22, MIXL1, C16orf95, RP11-544M22.13, KLHDC1, AMD1P4, SALL4, RP11-297L17.6, SULT1C4, GOLGA8R, RHD, CHRNB4, MTHFD2P1, SLC13A1, ATP6V0CP3, RP11-478C6.1, RP11-366M4.15, YBX1P6, CTD-2575K13.6,
RP11-126O22.1, RP11-344N17.12, ZNF971P, CTD-2561J22.1, HNRNPA1P42, AC002075.4, ZNF785, EIF5AL1, PPARGC1B, GPLD1, RP11-430H12.2, CMB9-22P13.1, KCNN1, NMNAT1, AAMDC, RP11-648O15.1, SLC6A11, LLNLF-176F2.1, FTH1P21, FBXO4, RTKN2, RP11-175B9.2, GRK4, RP11-34P13.16, CELP,
RAD52, MEFV, AC139143.2, AL513523.1, AL513523.2, PRDX2P1, QRSL1, YBX1P10, FOXP1, PRDM15, SLC25A26, LA16C-3G11.7, BMPR1B, PIAS2, MORN3, SNCA, MSR1, LYPD4, SLC25A18, CLEC1A, FTH1P5, FGD4, KLF3, DCAF10, HNRNPA1P54,
CHP2, RPS6KA6, IGHVII-30-43, CLDN11, MXI1, ZNF90, BLVRB, ZNF667, MTND1P10, SCIN, HAUS1, DDX55, CYB5R5, RAB40B, C1orf167, ANKRD1, POLR1C, ZNF397, SP110, MIX23, TTLL7, SAG, ZNF26, CCDC197, IQCC,
KLLN, DISP3, LPAR4, PANO1, SRGAP1, ANKS1B, ZNF529, RPL7P23, IMPA2, RP11-291L22.9, TOGARAM2, FAH, PLEKHA3, MORC2, SLC2A1, ZUP1, HEPACAM, CTD-2542C24.2, SLC60A2P1, PDGFA, TMEM11, LRRIQ1, RP11-390M11.1, RPL7P44, AC006509.7,
MYO15A, RPSAP48, CPS1, DNMT3A, OAZ3, DPP6, IGHVII-23-1, RNF125, QPCTL, CACNG8, MPP1, MTO1, AL353898.1, SLX1B, NR1I3, CTC-281F24.3, HBBP1, DCUN1D1, USP8, TCEA1P2, ZNF483, LRTM1, PARD6B, KAT7, DOC2A,
RP5-928E24.4, NKX3-1, ZNF302, PIPOX, RP11-34P1.1, RP11-486A14.1, SLC24A4, PAN3, AC000367.1, KIR3DX1, RP11-226E21.4, MRPL12, CRB1, RILPL1, FGF23, TNFSF13B, FECH, ADH4, CLCC1, IDO2, ANKRA2, PPP2R3B, SLC6A16, GLB1L, ZNF8,
SCYL3, INO80C, DHODH, LILRA5, CFAP299, PLAG1, QTRT2, TIPE1, PIGC, SLC4A8, GLRX5, TRIM72, MARCHF6, ZNF93, ZNF876P, NLGN4Y, ZDHHC24, SCRG1, EFNA5, DRC8, EEF1A1P14, RPS14P8, EIF1AY, KIF19, MCRIP1,
LCMT2, PPM1N, FAM184B, ZBTB25, BTN3A2, FAM76A, ZMYND8, TCEANC2, DCD, NCALD, RP11-100N21.1, CARMIL1, CYP3A5, ZNF70, HNRNPA1P8, ARHGEF26, NOVA1, ACVR2B, RP11-93O17.2, GMFB, FEM1A, CEP135, DNAJA4, FBXO36, ZNF718
